lin-14 (Protein lin-14)
Caenorhabditis elegans, TFLink, small-scale evidence

Targets (1):
- ins-33 (INSulin related): inferred by curator [ORegAnno]; PMID 26578589, 16314527
